microRNA set: endoplasmic reticulum-plasma membrane tethering (GO:0061817)
Species: Mus musculus
Database: miEAA, GO Annotations indirect mature

microRNAs (1):
- mmu-miR-5110
